# TG(18:4(6Z,9Z,12Z,15Z)/20:3(5Z,8Z,11Z)/22:6(4Z,7Z,10Z,13Z,16Z,19Z))

Organism: Homo sapiens
Source: Harmonizome dataset HMDB Metabolites of Enzymes
Set type: metabolite
Association: protein-metabolite associations by manual literature curation
Measurement: association by literature curation

Genes (34):
MGLL, PLB1, CETP, DGAT2, APOA4, P4HB, MOGAT3, PNLIPRP1, CPT1B, CPT1A, LIPF, CEL, MOGAT2, MOGAT1, CES1, SLC27A1, PNPLA3, APOE, APOB, CPT2, DGAT1, LIPC, PNLIPRP2, PNPLA4, LPL,
MTTP, LIPG, APOA5, PNLIP, LIPA, CD36, LIPE, APOA1, APOC3

Link: http://www.hmdb.ca/metabolites/HMDB55433
